Gene set: 20300634-T2
Species: Homo sapiens
Database: Harmonizome dataset GeneSigDB Published Gene Signatures
Study: PMID:20300634
Link: http://genesigdb.org/genesigdb/signaturedetail.jsp?signatureId=20300634-T2
Set type: PubMedID
Association: gene-PubMedID associations by PubMedID of publication reporting gene signature
Measurement: association by data aggregation

Genes (88):
- ADGRE5 (adhesion G protein-coupled receptor E5)
- ADK (adenosine kinase)
- AGR2 (anterior gradient 2, protein disulphide isomerase family member)
- AQP10 (aquaporin 10)
- ARAP1 (ArfGAP with RhoGAP domain, ankyrin repeat and PH domain 1)
- ARFGEF2 (ARF guanine nucleotide exchange factor 2)
- AUP1 (AUP1 lipid droplet regulating VLDL assembly factor)
- B4GALT5 (beta-1,4-galactosyltransferase 5)
- BCL2L12 (BCL2 like 12)
- C11orf16 (chromosome 11 open reading frame 16)
- C4BPA (complement component 4 binding protein alpha)
- CCDC9 (coiled-coil domain containing 9)
- CCL13 (C-C motif chemokine ligand 13)
- CD70 (CD70 molecule)
- CEP162 (centrosomal protein 162)
- CFAP45 (cilia and flagella associated protein 45)
- CIB2 (calcium and integrin binding family member 2)
- CLDN10 (claudin 10)
- CSE1L (chromosome segregation 1 like)
- DERL1 (derlin 1)
- DIAPH3 (diaphanous related formin 3)
- DLG3 (discs large MAGUK scaffold protein 3)
- DNAH2 (dynein axonemal heavy chain 2)
- DNAH7 (dynein axonemal heavy chain 7)
- DUSP4 (dual specificity phosphatase 4)
- E2F2 (E2F transcription factor 2)
- EHD1 (EH domain containing 1)
- EVA1A (eva-1 homolog A, regulator of programmed cell death)
- FAM135A (family with sequence similarity 135 member A)
- FAM217B (family with sequence similarity 217 member B)
- FILIP1 (filamin A interacting protein 1)
- FOXA2 (forkhead box A2)
- FOXJ1 (forkhead box J1)
- GART (phosphoribosylglycinamide formyltransferase, phosphoribosylglycinamide synthetase, phosphoribosylaminoimidazole synthetase)
- GPIHBP1 (glycosylphosphatidylinositol anchored high density lipoprotein binding protein 1)
- HK2 (hexokinase 2)
- HLA-DMB (major histocompatibility complex, class II, DM beta)
- HROB (homologous recombination factor with OB-fold)
- IKZF4 (IKAROS family zinc finger 4)
- IL23A (interleukin 23 subunit alpha)
- KDELR1 (KDEL endoplasmic reticulum protein retention receptor 1)
- LY6K (lymphocyte antigen 6 family member K)
- MAK (male germ cell associated kinase)
- MAP6D1 (MAP6 domain containing 1)
- MARK4 (microtubule affinity regulating kinase 4)
- MBOAT7 (membrane bound acylglycerophosphatidylinositol O-acyltransferase MBOAT7)
- MMP1 (matrix metallopeptidase 1)
- MYL9 (myosin light chain 9)
- NUDT22 (nudix hydrolase 22)
- NXPH4 (neurexophilin 4)
- OBSL1 (obscurin like cytoskeletal adaptor 1)
- PCNX1 (pecanex 1)
- PDSS1 (decaprenyl diphosphate synthase subunit 1)
- PEDS1-UBE2V1 (PEDS1-UBE2V1 readthrough)
- PLA2G4A (phospholipase A2 group IVA)
- PLCE1 (phospholipase C epsilon 1)
- RIBC1 (RIB43A domain with coiled-coils 1)
- RIBC2 (RIB43A domain with coiled-coils 2)
- RIIAD1 (regulatory subunit of type II PKA R-subunit domain containing 1)
- RPH3AL (rabphilin 3A like (without C2 domains))
- RPS14 (ribosomal protein S14)
- RSPH14 (radial spoke head 14 homolog)
- RSPH9 (radial spoke head component 9)
- SAE1 (SUMO1 activating enzyme subunit 1)
- SAR1A (secretion associated Ras related GTPase 1A)
- SH3BGRL2 (SH3 domain binding glutamate rich protein like 2)
- SKA3 (spindle and kinetochore associated complex subunit 3)
- SLC25A14 (solute carrier family 25 member 14)
- SLC40A1 (solute carrier family 40 member 1)
- SLITRK1 (SLIT and NTRK like family member 1)
- SPAG8 (sperm associated antigen 8)
- SPATA18 (spermatogenesis associated 18)
- ST3GAL6 (ST3 beta-galactoside alpha-2,3-sialyltransferase 6)
- ST6GALNAC1 (ST6 N-acetylgalactosaminide alpha-2,6-sialyltransferase 1)
- SYTL1 (synaptotagmin like 1)
- TEKT2 (tektin 2)
- TIE1 (tyrosine kinase with immunoglobulin like and EGF like domains 1)
- TMEM17 (transmembrane protein 17)
- TP53RK (TP53 regulating kinase)
- TPCN2 (two pore segment channel 2)
- TSNAXIP1 (translin associated factor X interacting protein 1)
- WDR37 (WD repeat domain 37)
- XKR8 (XK related 8)
- ZMYND10 (zinc finger MYND-type containing 10)
- ZNF256 (zinc finger protein 256)
- ZNF419 (zinc finger protein 419)
- ZNF8 (zinc finger protein 8)
- ZWILCH (zwilch kinetochore protein)
